GO term: adenosine 5'-monophosphoramidase activity
Species: Schizosaccharomyces pombe
Database: Gene Ontology annotations
Description: Catalysis of the reaction: adenosine 5'-monophosphoramidate + H2O = AMP + NH4+. Other substrates include AMP-morpholidate, AMP-N-alanine methyl ester and AMP-alpha-acetyl lysine methyl ester.
Identifier: GO:0043530
Synonyms: adenosine 5' monophosphoramidase activity; adenosine 5'-monophosphoramidate hydrolase activity
Parent terms: is a hydrolase activity, acting on carbon-nitrogen (but not peptide) bonds, in linear amides
Aspect: molecular function
Evidence codes: IEA electronic annotation; ISO sequence orthology; ISS sequence or structural similarity

Genes annotated directly (1):
- hnt1 (adenosine 5'-monophosphoramidase): enables, ISO; ISS; IEA
